microRNA set: FXYD4
Species: Homo sapiens
Database: miEAA, miRTarBase mature

microRNAs (1):
hsa-miR-335-5p
